MP_ABNORMAL_KIDNEY_GLYCOGEN_LEVEL
Mus musculus, MSigDB 2026.2.Mm, Mammalian Phenotype Ontology

any anomaly in the concentration of a readily converted carbohydrate reserve in kidney

Exact source: MP:0031002

Members (5):
Prkag2, Pfkfb2, G6pc1, Slc37a4, Dnajc15
